Organism: Homo sapiens
Source: MSigDB 2026.2.Hs, GO biological process

Members (22):
UNC13C, STXBP2, SYT4, TANC2, STXBP1, KIF5A, CADPS, KIF5B, KIF1A, RAB3A, UNC13B, KIF1B, TRIM46, PPFIA2, KIF1C, UNC13A, BAIAP3, SNAP25, MAP2, SYBU, CADPS2, STXBP3

Set: GOBP_SECRETORY_GRANULE_LOCALIZATION
secretory granule localization
Exact source: GO:0032252
